# Hyperglycerolemia

Organism: Homo sapiens
Source: Enrichr library Rare Diseases AutoRIF ARCHS4 Predictions
Set type: genes associated with a disease
Resource: https://amp.pharm.mssm.edu/geneshot/

Genes (200):
ABTB1, AC018755.18, ACACB, ACSL1, ADAM8, ADGRE2, ADGRE3, ADGRG3, ADIPOQ, ALDH2, ALOX5, AOAH, AOC3, AP5B1, APOBEC3A, APOBR, APOL6, AQP9, ARAP1, ARRB2, ASAH1, BACH1, BCL3, BCL6, C14orf180,
C3AR1, C5AR1, CASP5, CCR1, CCR3, CD14, CD300LB, CD302, CD68, CEACAM3, CEBPA, CEBPB, CEBPD, CFD, CFLAR, CFP, CHST15, CIDEC, CLEC4E, CLEC7A, CPPED1, CR1, CSF2RB, CTSS, CTSZ,
CXCR1, CXCR2, CYBB, CYP27A1, CYTH4, DDX60L, DENND3, DGAT2, DYSF, EFHD2, EHBP1L1, EMILIN2, EVI2B, FCGR1A, FCGR1BP, FCGR3A, FCGRT, FFAR2, FGL2, FGR, FOXO4, FPR1, FPR2, FYB1, G0S2,
GBP2, GCA, GIMAP8, GLIPR2, GLT1D1, GNS, GPD1, GSN, HBA2, HCAR2, HCK, HK3, HRH2, IFI30, IFNGR2, IGF2R, IGSF6, IL13RA1, IL17RA, IL6R, IRAK3, IRF1, ITGAM, ITGAX, ITM2B,
KCNE3, KCNQ1, KCTD12, LHFPL2, LILRA5, LILRA6, LILRB2, LILRB3, LILRB4, LIPE, LITAF, LPL, LRRC25, LRRK2, LYN, MEFV, MGAT1, MNDA, MOB3C, MPEG1, MS4A7, MX2, MXD1, MYO1F, NADK,
NAMPT, NCF1, NCF1B, NCF2, NFAM1, NIBAN1, NINJ1, NLRC4, NOD2, NPL, OGFRL1, OSCAR, P2RY13, PFKFB3, PICALM, PIK3R5, PILRA, PLA2G7, PLBD1, PLEKHO2, PLIN1, PLXDC2, PLXNC1, PNPLA2, PRKCD,
PROK2, PSAP, PTAFR, PTPRJ, RASGRP4, RASSF2, RHOQ, RNF149, RNF19B, RXRA, SECTM1, SIGLEC1, SIGLEC14, SIGLEC5, SIGLEC9, SIRPA, SIRPB1, SIRPB2, SLC11A1, SLC15A3, SLC43A2, SMAP2, SPI1, SSH2, STAT6,
STEAP4, STK40, STX11, TBXAS1, THEMIS2, TLR1, TLR2, TLR6, TLR8, TMBIM1, TMEM127, TNFAIP2, TNFRSF10C, TNFRSF1A, TNFRSF1B, TNS1, TOM1, TREM1, TREML4, TYMP, TYROBP, VASP, VNN2, VSIR, WAS
